# Diabetic Retinopathy

Organism: Homo sapiens
Source: DisGeNET, curated associations
Class: Disease or Syndrome

Associated genes (11):
- ICAM1 (intercellular adhesion molecule 1): score 0.60; CTD; 1 papers
- AGT (angiotensinogen): score 0.58; CTD; 1 papers
- CASP3 (caspase 3): score 0.51; CTD; 1 papers
- THBS1 (thrombospondin 1): score 0.50; CTD; 1 papers
- VEGFA (vascular endothelial growth factor A): score 0.40; CTD; 3 papers
- SIRT1 (sirtuin 1): score 0.39; CTD; 1 papers
- PON1 (paraoxonase 1): score 0.33; CTD; 2 papers
- AGTR1 (angiotensin II receptor type 1): score 0.32; CTD; 1 papers
- CRP (C-reactive protein): score 0.32; CTD; 1 papers
- SOD1 (superoxide dismutase 1): score 0.31; CTD; 1 papers
- GAD2 (glutamate decarboxylase 2): score 0.30; CTD; 1 papers

UMLS: C0011884
